Set: TG(18:1(11Z)/16:1(9Z)/20:5(5Z,8Z,11Z,14Z,17Z))
Species: Homo sapiens
Database: Harmonizome dataset HMDB Metabolites of Enzymes
Link: http://www.hmdb.ca/metabolites/HMDB49257
Set type: metabolite
Association: protein-metabolite associations by manual literature curation
Measurement: association by literature curation

Genes (34):
APOA1, APOA4, APOA5, APOB, APOC3, APOE, CD36, CEL, CES1, CETP, CPT1A, CPT1B, CPT2, DGAT1, DGAT2, LIPA, LIPC, LIPE, LIPF, LIPG, LPL, MGLL, MOGAT1, MOGAT2, MOGAT3,
MTTP, P4HB, PLB1, PNLIP, PNLIPRP1, PNLIPRP2, PNPLA3, PNPLA4, SLC27A1
